# retromer, cargo-selective complex

Organism: Xenopus tropicalis
Source: Gene Ontology annotations
Aspect: cellular component
Evidence codes: IBA biological aspect of ancestor; IEA electronic annotation

The trimeric subcomplex of the retromer, believed to be closely associated with the membrane. This trimeric complex is responsible for recognizing and binding to cargo molecules. The complex comprises three Vps proteins in both yeast and mammalian cells: Vps35p, Vps29p, and Vps26p in yeast, and VPS35, VPS29 and VPS26A or VPS26B in mammals.

Genes annotated directly (3):
- vps26a (VPS26 retromer complex component A): part of, IBA
- vps35 (VPS35 retromer complex component): part of, IEA
- vps26b (VPS26 retromer complex component B): part of, IBA

Identifier: GO:0030906
Synonyms: cargo-selective retromer subcomplex; retromer complex, inner shell; retromer CSC; retromer, cargo recognition complex; retromer, CRC
Parent terms: is a membrane protein complex; part of retromer complex
